# viral pneumonia

Organism: Homo sapiens
Source: Harmonizome dataset GWASdb SNP-Disease Associations
Set type: disease
Association: gene-disease associations by manual GWAS curation
Measurement: genetic association by data aggregation from genome-wide association and other genetic association studies

A pneumonia described as an inflammatory illness of the lung commonly caused by viruses such as influenza virus, parainfluenza, adenovirus, rhinovirus, herpes simplex virus, respiratory syncytial virus, hantavirus, and cytomegalovirus. (Human Disease Ontology, DOID_10533)

Genes (54):
AGBL1 CD53 CRACR2A FREM2 MCPH1 TTC7B MCM5 NKAIN2 SPAG16 CAMKK1 PPCDC MTCL1 HDAC9 ELL SLC17A5 GNG4 CPNE9 RBFOX1 GPR156 MAGI2 HIBCH NID1 OBP2A ELMO1 APBB1IP
SLC6A17 PTPRZ1 MPP4 SEC16B P2RY2 SV2B FHIT APLP2 CHST8 KCND2 RBM26 DEUP1 AKAP19 MACROD2 AKR1C8 BAZ1A CHRNG BRINP3 AKR1C3 MARCHF1 PARVA SLIT2 MGAT4C MSI2 FNDC8
RBM26-AS1 CTNND2 IL36B DNAH8

Link: http://jjwanglab.org/gwasdb/gwasdb2/gwasdb2/go_trait/DOID:10533
